Organism: Mus musculus
Source: MSigDB 2026.2.Mm, Mammalian Phenotype Ontology

Members (22):
- Kcnma1 (potassium large conductance calcium-activated channel, subfamily M, alpha member 1)
- Cacna1d (calcium channel, voltage-dependent, L type, alpha 1D subunit)
- Chrna10 (cholinergic receptor, nicotinic, alpha polypeptide 10)
- Wbp2 (WW domain binding protein 2)
- Esr2 (estrogen receptor 2 (beta))
- Psap (prosaposin)
- Gfi1 (growth factor independent 1 transcription repressor)
- Fgfr3 (fibroblast growth factor receptor 3)
- Slitrk6 (SLIT and NTRK-like family, member 6)
- Clrn1 (clarin 1)
- Bdnf (brain derived neurotrophic factor)
- Acan (aggrecan)
- Calca (calcitonin/calcitonin-related polypeptide, alpha)
- Ntrk2 (neurotrophic tyrosine kinase, receptor, type 2)
- Slc17a8 (solute carrier family 17 (sodium-dependent inorganic phosphate cotransporter), member 8)
- Chrna9 (cholinergic receptor, nicotinic, alpha polypeptide 9)
- Myo7a (myosin VIIA)
- Gabrb2 (gamma-aminobutyric acid type A receptor subunit beta 2)
- Gabra5 (gamma-aminobutyric acid type A receptor subunit alpha 5)
- Ntrk3 (neurotrophic tyrosine kinase, receptor, type 3)
- Pax8 (paired box 8)
- Gabrb3 (GABRB3, gamma-aminobutyric acid type A receptor subunit beta 3)

Set: MP_ABNORMAL_COCHLEAR_SENSORY_NEURON_INNERVATION_PATTERN
any anomaly in the placement, morphology or number of sensory nerve fibers in the cochlea
Exact source: MP:0014489
